Human gammaherpesvirus 8 ORF21 (gene: ORF21)
Homo sapiens, Enrichr library Virus-Host PPI P-HIPSTer 2020

Set type: human proteins that interact, or are predicted to interact, with a virus or viral protein
Resource: http://phipster.org/

Genes (15):
- APP (amyloid beta precursor protein)
- ELAVL1 (ELAV like RNA binding protein 1)
- GRB2 (growth factor receptor bound protein 2)
- MSN (moesin)
- SFN (stratifin)
- SRC (SRC proto-oncogene, non-receptor tyrosine kinase)
- SUMO2 (small ubiquitin like modifier 2)
- UBC (ubiquitin C)
- UBD (ubiquitin like modifier D)
- YWHAB (tyrosine 3-monooxygenase/tryptophan 5-monooxygenase activation protein beta)
- YWHAE (tyrosine 3-monooxygenase/tryptophan 5-monooxygenase activation protein epsilon)
- YWHAG (tyrosine 3-monooxygenase/tryptophan 5-monooxygenase activation protein gamma)
- YWHAH (tyrosine 3-monooxygenase/tryptophan 5-monooxygenase activation protein eta)
- YWHAQ (tyrosine 3-monooxygenase/tryptophan 5-monooxygenase activation protein theta)
- YWHAZ (tyrosine 3-monooxygenase/tryptophan 5-monooxygenase activation protein zeta)
